Gene list: 18086899-Table4
Species: Homo sapiens
Database: Harmonizome dataset GeneSigDB Published Gene Signatures
Study: PMID:18086899
Link: http://genesigdb.org/genesigdb/signaturedetail.jsp?signatureId=18086899-Table4
Set type: PubMedID
Association: gene-PubMedID associations by PubMedID of publication reporting gene signature
Measurement: association by data aggregation

Genes (8):
- B3GAT1 (beta-1,3-glucuronyltransferase 1)
- BCL2 (BCL2 apoptosis regulator)
- CCR7 (C-C motif chemokine receptor 7)
- CD28 (CD28 molecule)
- CD38 (CD38 molecule)
- GZMB (granzyme B)
- IL7R (interleukin 7 receptor)
- PRSS23 (serine protease 23)
